Gene list: Nasopharyngeal Neoplasms
Species: Homo sapiens
Database: Enrichr library DisGeNET
Set type: genes associated with a disease
Resource: https://www.disgenet.org

Genes (88):
HRAS, HGF, EMBP1, SMAD7, CHRNA3, VEGFC, RHPN2, CTBP2, ADH1B, CASC8, CLPTM1L, ZNF230, POLR1HASP, EDNRA, NRAS, EEFSEC, TERT, CASC15, BAK1, PTCSC2, CDKN2B-AS1, PIK3CA, PSCA, CCDC26, ITGA6,
BCL2L12, SP140, NBAT1, PIGU, PLA2G6, TP53, WIF1, KITLG, FGFR2, GRAMD1B, LINC02571, RNF146, COLCA1, ITGA9, POU2AF3, EGFR, RAD51B, ACOXL, CYP2A6, MECOM, PDLIM5, TNRC6B, CDK10, CDH1, LSP1,
SLC22A3, ALDH2, APOM, ARID5B, PFN1, RASSF2, FLT4, GABBR1, MTAP, IKZF1, CASC17, MMP2, THADA, LMTK2, BCL2, RTEL1, BARD1, LINC02143, HNF1B, TYR, PRKD2, CYP2E1, COL1A1, ANXA5, CIITA,
HYKK, CASC11, FARP2, GJA1, PADI6, LINC00506, RTEL1-TNFRSF6B, NR5A2, TNFRSF19, MAP1LC3B2, ERBB2, MT1A, EHBP1
